# SHANK2-AS3

Organism: Homo sapiens
Source: Enrichr library lncHUB lncRNA Co-Expression
Set type: genes whose expression correlates most with the named gene across public RNA-seq samples
Resource: https://amp.pharm.mssm.edu/lnchub/

Genes (100):
- SHPRH (SNF2 histone linker PHD RING helicase)
- KMT2E (lysine methyltransferase 2E (inactive))
- NBPF26 (NBPF member 26)
- CCDC7 (coiled-coil domain containing 7)
- UBN2 (ubinuclein 2)
- SPICE1 (spindle and centriole associated protein 1)
- ZNF407 (zinc finger protein 407)
- GPR52 (G protein-coupled receptor 52)
- BRWD1 (bromodomain and WD repeat domain containing 1)
- CEP350 (centrosomal protein 350)
- OCLM
- GREB1L (GREB1 like retinoic acid receptor coactivator)
- OR1L4 (olfactory receptor family 1 subfamily L member 4)
- VPS13B (vacuolar protein sorting 13 homolog B)
- ZBTB37 (zinc finger and BTB domain containing 37)
- ZNF460 (zinc finger protein 460)
- ZNF519 (zinc finger protein 519)
- C2CD3 (C2 domain containing 3 centriole elongation regulator)
- GARIN6 (golgi associated RAB2 interactor family member 6)
- STH (saitohin)
- IFNA5 (interferon alpha 5)
- RC3H1 (ring finger and CCCH-type domains 1)
- USP17L7 (ubiquitin specific peptidase 17 like family member 7)
- OR51M1 (olfactory receptor family 51 subfamily M member 1)
- ZBED6 (zinc finger BED-type containing 6)
- KIAA1328 (KIAA1328)
- ZNF417 (zinc finger protein 417)
- ANKRD30B (ankyrin repeat domain 30B)
- MBD5 (methyl-CpG binding domain protein 5)
- MGA (MAX dimerization protein MGA)
- ZNF587B (zinc finger protein 587B)
- LDLRAD4 (low density lipoprotein receptor class A domain containing 4)
- BLTP1 (bridge-like lipid transfer protein family member 1)
- RNF169 (ring finger protein 169)
- TASOR2 (transcription activation suppressor family member 2)
- ANKRD36B (ankyrin repeat domain 36B)
- USF3 (upstream transcription factor family member 3)
- KMT2C (lysine methyltransferase 2C)
- NBPF19 (NBPF member 19)
- IFNA6 (interferon alpha 6)
- TAS2R4 (taste 2 receptor member 4)
- ZNF91 (zinc finger protein 91)
- ZNF236 (zinc finger protein 236)
- OR51I2 (olfactory receptor family 51 subfamily I member 2)
- TTC6 (tetratricopeptide repeat domain 6)
- ZBTB20 (zinc finger and BTB domain containing 20)
- KCNRG (potassium channel regulator)
- INO80D (INO80 complex subunit D)
- DNAH14 (dynein axonemal heavy chain 14)
- CPLANE1 (ciliogenesis and planar polarity effector complex subunit 1)
- ZNF717 (zinc finger protein 717)
- ZNF782 (zinc finger protein 782)
- OR14A2 (olfactory receptor family 14 subfamily A member 2)
- LRBA (LPS responsive beige-like anchor protein)
- ZNF678 (zinc finger protein 678)
- BIRC6 (baculoviral IAP repeat containing 6)
- OR9A2 (olfactory receptor family 9 subfamily A member 2)
- SPATA31G1 (SPATA31 subfamily G member 1)
- TET2 (tet methylcytosine dioxygenase 2)
- UTRN (utrophin)
- TNRC6B (trinucleotide repeat containing adaptor 6B)
- BDP1 (BDP1 general transcription factor IIIB subunit)
- NBPF14 (NBPF member 14)
- TAS2R31 (taste 2 receptor member 31)
- OR14K1 (olfactory receptor family 14 subfamily K member 1)
- ZNF805 (zinc finger protein 805)
- ARID2 (AT-rich interaction domain 2)
- SPIN2A (spindlin family member 2A)
- PBOV1 (prostate and breast cancer overexpressed 1)
- SLFN12L (schlafen family member 12 like)
- ATXN7 (ataxin 7)
- ZNF814 (zinc finger protein 814)
- HIVEP1 (HIVEP zinc finger 1)
- PHC3 (polyhomeotic homolog 3)
- POU5F2 (POU domain class 5, transcription factor 2)
- DEFB108B (defensin beta 108B)
- OR13G1 (olfactory receptor family 13 subfamily G member 1)
- HMBOX1 (homeobox containing 1)
- SHANK2 (SH3 and multiple ankyrin repeat domains 2)
- ANKRD26 (ankyrin repeat domain 26)
- RNF113B (ring finger protein 113B)
- TAS2R30 (taste 2 receptor member 30)
- NSD1 (nuclear receptor binding SET domain protein 1)
- OR6F1 (olfactory receptor family 6 subfamily F member 1)
- ASH1L (ASH1 like histone lysine methyltransferase)
- KIAA0825 (KIAA0825)
- OR1L6 (olfactory receptor family 1 subfamily L member 6)
- NOTCH2NLA (notch 2 N-terminal like A)
- NBPF10 (NBPF member 10)
- BAZ2B (bromodomain adjacent to zinc finger domain 2B)
- POTEI (POTE ankyrin domain family member I)
- CDR1 (cerebellar degeneration related 1)
- ALMS1 (ALMS1 centrosome and basal body associated protein)
- ANKRD36 (ankyrin repeat domain 36)
- ZC3H6 (zinc finger CCCH-type containing 6)
- OR52D1 (olfactory receptor family 52 subfamily D member 1)
- MTRNR2L12 (MT-RNR2 like 12 (pseudogene))
- TAS2R3 (taste 2 receptor member 3)
- ADAM20 (ADAM metallopeptidase domain 20)
- ANKRD30A (ankyrin repeat domain 30A)
